# albendazole monooxygenase activity

Organism: Canis lupus familiaris
Source: Gene Ontology annotations
Aspect: molecular function
Evidence codes: IEA electronic annotation; ISS sequence or structural similarity

Catalysis of the reaction: albendazole + H+ + NADPH + O2 = albendazole S-oxide + H2O + NADP+.

Genes annotated directly (1):
- FMO3 (flavin containing dimethylaniline monoxygenase 3): enables, IEA; ISS

Identifier: GO:0047638
Parent terms: is a oxidoreductase activity, acting on paired donors, with incorporation or reduction of molecular oxygen, NAD(P)H as one donor, and incorporation of one atom of oxygen
